Kinase: CDK14 (cyclin dependent kinase 14)
Species: Homo sapiens
Database: KEA3, GTEx.coexp library
Content: genes co-expressed with the kinase across GTEx samples

Co-expressed genes (300):
DLG4, RPH3A, PFN2, NR2F1-AS1, FAM81A, FAM217B, LINC01234, APBA2, OLFM3, PPFIA2, KIF1A, ZNF365, NPM2, TAGLN3, CHRNB2, RAB6A, NDFIP1, FAM168A, KCNV1, TSPYL4, DYNC1I1, CDK5R2, OLFM1, LIMK1, TCEAL7,
SERGEF, CDH10, VAMP2, HCN1, NAP1L3, AAK1, RAB3A, LHFPL4, PRKACB, CLEC2L, GABRA3, CALHM1, GRIA2, SMIM10L2B, TAFA2, NAP1L5, PGM2L1, CAMK2N1, NELL1, TMEM59L, PABPC1L2B, SHANK1, TTC7B, DPP10, AASDHPPT,
RTN1, ERC2, NSF, ARHGEF9, ATF2, KCNIP4, HECW1, PNMA2, SNAP25, TRIM23, CNRIP1, CADPS, LINC00205, RTN3, PREPL, SEZ6L, ATP1A3, LINGO1, ENC1, DLGAP1, THY1, NAPG, PJA2, EIF4E1B, CASKIN1,
GRIA3, MAGEE1, EPHA5, SNAP25-AS1, GNB1, KCNC4, TBR1, SYP, BMERB1, DPF1, ARL6, LASP1NB, OPCML, STX1A, RORB, PTPRD-DT, GRM7, NRSN1, KRT222, VSNL1, SCAMP5, ATCAY, ADGRA1, MAP7D2, CDK5R1,
PRKAR1B, ATP2B3, TTC9B, NAP1L2, SNAP91, GLRB, ATP9A, AGBL4, CACNG7, NLGN1, RNF11, R3HDM1, DNM1, PGBD5, CCDC184, GRIN2A, FAM163B, GPRIN1, LRFN2, CHN1, CAMTA1, SMIM43, LINC01963, GABRA1, PACSIN1,
CALM3, MAP9, GABBR2, BEND6, NRXN1, FBXO41, GABRB3, RIMKLA, BRINP1, NRCAM, HPCAL4, RUNDC3A, SLC4A10, KHDC1, YWHAH, HDGFL3, CEP15, PLPPR5, UBE2V2, KLC1, GPRASP2, C2orf80, NAPB, ATP6V1C1, PNMA8A,
KIAA0319, HTR2A, SV2B, SCN2B, RGS4, FBXL2, GPM6A, TMEM132D, MIR124-2HG, ZC3H12B, CSRNP3, PNMA8B, PABPC1L2A, RGS7, KCTD16, CLIP3, BSN, C1orf216, ZDHHC22, SVOP, ZNF25, CEND1, TAFA1, CALM1, SMIM17,
ANKRD34C, KIF3C, KIFAP3, SYN2, FRRS1L, TRIM37, GDAP1, SLC6A17, FSD1, SCAMP1, PDZD4, FBLL1, KCNQ3, MAPK9, NELL2, NECAP1, FAM120A2P, GAP43, KCNC2, CAMK2A, CELF4, CADM2, ATL1, MAPK8IP2, SEPTIN3,
RIMS3, WDR7, SEMA4F, SLITRK1, RAB6B, MAP2, REEP2, MOAP1, SYT1, SCN3B, CTXN2, INA, MLLT11, IDS, SNPH, APBA1, GNG3, ASIC2, ANKRD34C-AS1, YWHAG, MAP1B, NALF1, KIAA1549L, KIF3A, MAPK10,
SV2A, SYN1, HMGCLL1, MAP1A, STMN2, RAB39B, CNTNAP2, CABP1, SNCB, BRSK1, BAG4, JPH3, SYT3, CREG2, LINC02389, NRSN2, SYNGR3, SGTB, SYT13, ADD2, SLITRK5, LMO4, LRFN5, ELAVL4, PNMA6A,
DNAJC6, NOS1AP, SYNJ1, GPRASP3, CCK, MYO5A, ELAVL2, RGS7BP, CNIH3, NALCN, FAM171A2, STMN3, C1QL3, SCN8A, TMEM132E-DT, MICU3, SULT4A1, MORN4, ATP6V1G2, AK5, NRG3, SCN1A, AMPH, LRRTM2, DOK6,
RALYL, FRMPD4, MYT1L, ANK2, NYAP1, ARHGDIG, SMIM13, ADCY1, NRN1, SLC17A7, BOLA3-DT, PHF24, BEX5, ARHGAP44, KCNA2, GDAP1L1, NKIRAS1, EID2B, GABRG2, GABRB2, C11orf87, SERPINI1, RAB3C, GDPD1, FAIM2
